Disease: non-syndromic X-linked intellectual disability 103
Species: Rattus norvegicus
Database: Rat Genome Database disease ontology annotations
Description: A non-syndromic X-linked intellectual disability characterized by intellectual disability and facial feature anomalies that has material basis in hemizygous mutation in the KLHL15 gene on chromosome Xp22.11.
Identifier: DOID:0112020
Synonyms: INTELLECTUAL DISABILITY, X-LINKED 103; KLHL15-RELATED CONDITION; MRX103; XLID103; X-linked intellectual developmental disorder 103; X-linked mental retardation 103
Parent terms: is a non-syndromic X-linked intellectual disability; is a X-linked recessive disease
Evidence codes: ISO sequence orthology

Genes annotated directly (1):
- Klhl15 (kelch-like family member 15): ISO from OMIM; ISO from ClinVar PMID:25741868
